Disease: developmental and epileptic encephalopathy, 18
Species: Homo sapiens
Database: GenCC gene-disease validity submissions
Identifier: MONDO:0014201

Genes (1):
- SZT2 (SZT2 subunit of KICSTOR complex): strong (autosomal recessive, Ambry Genetics); definitive (autosomal recessive, Illumina) PMID:19624305 PMID:23932106; strong (autosomal recessive, Labcorp Genetics (formerly Invitae)) PMID:19624305 PMID:23932106; strong (autosomal recessive, PanelApp Australia) PMID:23932106 PMID:28556953; 1 more
